# cytoplasmic side of membrane

Organism: Homo sapiens
Source: Harmonizome dataset COMPARTMENTS Curated Protein Localization Evidence Scores
Set type: cellular component
Association: protein-cellular component associations by integrating evidence from manual literature curation
Measurement: association by literature curation

The side of a membrane that faces the cytoplasm. (Gene Ontology, GO_0098562)

Genes (116):
TGM3 CDK16 GNAS S100A6 CACNB4 GNAT2 GNA15 CYLD ESYT3 SNX5 MAP2K2 GNG5 PTPN4 PTPN7 DLG1 FES FER PGM5 PTPN3 GNB1 SNX18 TIAM1 NPHS2 FERMT2 CYTH3
PTP4A1 RACGAP1 IQGAP1 GNB1L SHROOM4 GNGT2 PTEN CDH1 ACP1 MIEN1 PKP4 ALOX15 PTPN22 SNX9 LRRK2 FARP1 LDLRAP1 ERRFI1 CHMP4A GNB2 SPTB G6PD DSG1 CHMP4B RASA3
GEM CYTH1 GCOM1 ESYT2 HCK GNG3 TH CAV2 SPTA1 IKBKB NF1 CTNNB1 GNA11 GNA14 RGS2 GNAI2 GNAI3 SYNGAP1 HTRA2 CHUK RASA4 RASAL2 RASAL3 RASAL1 RASA2
RASA1 GNAI1 GNA12 GNAT3 GNAT1 GNAZ GNAQ GNG2 RNF31 TRAF6 TRAF5 TRAF3 TRAF2 DIABLO JUP DLG4 GNAL BIRC2 DAB2IP GNA13 GNAO1 CD2 RGS6 ASPSCR1 CNR2
GNG8 GM2A FGFR3 DTNA GNG13 GNG12 RGS7 CABP1 RGS9 RGS11 KIT GNG10 GNG7 GNG4 GNG11 GNGT1
